Organism: Homo sapiens
Source: Harmonizome dataset HMDB Metabolites of Enzymes
Set type: metabolite
Association: protein-metabolite associations by manual literature curation
Measurement: association by literature curation

Genes (34):
APOA1 APOA4 APOA5 APOB APOC3 APOE CD36 CEL CES1 CETP CPT1A CPT1B CPT2 DGAT1 DGAT2 LIPA LIPC LIPE LIPF LIPG LPL MGLL MOGAT1 MOGAT2 MOGAT3
MTTP P4HB PLB1 PNLIP PNLIPRP1 PNLIPRP2 PNPLA3 PNPLA4 SLC27A1

Set: TG(22:0/22:5(7Z,10Z,13Z,16Z,19Z)/22:6(4Z,7Z,10Z,13Z,16Z,19Z))
Link: http://www.hmdb.ca/metabolites/HMDB46954
